Relations of Homo sapiens PHF6 in curated interaction databases, through Pathway Commons

PHF6 interacts with AP3M1 (BioGRID) [PMID 33961781]; ARHGAP21 (BioGRID) [PMID 32203420]; ATP5IF1 (BioGRID) [PMID 24981860]; AXIN1 (IntAct) [PMID 22682247]; AXL (IntAct/BioGRID) [PMID 35384245]; BIRC3 (BioGRID) [PMID 30948266]; BMI1 (BioGRID) [PMID 24457600]; BRD4 (BioGRID) [PMID 32416067, 35987950]; BRD7 (BioGRID) [PMID 30940648]; BTF3 (BioGRID) [PMID 33644029]; CAND1 (IntAct/BioGRID) [PMID 21145461]; CASP8 (IntAct) [PMID 34591642]; CCNF (BioGRID) [PMID 36114006]; CDC42 (BioGRID) [PMID 31871319]; CFTR (IntAct) [PMID 36012204]; CHD3 (BioGRID) [PMID 22720776]; CHD4 (BioGRID) [PMID 22720776]; CLUAP1 (BioGRID) [PMID 29615496]; CMTR1 (BioGRID) [PMID 30320910]; COIL (BioGRID) [PMID 34079125]; CPLX2 (BioGRID) [PMID 33961781]; CSNK1A1 (BioGRID) [PMID 27684187]; CSNK1E (BioGRID) [PMID 24981860]; CUL3 (IntAct/BioGRID) [PMID 21145461, 35563538]; DAXX (BioGRID) [PMID 33961781].
PHF6 interacts with DDRGK1 (BioGRID) [PMID 32807901]; DYRK1A (BioGRID) [PMID 31024071]; EDEM1 (IntAct/BioGRID) [PMID 26496610]; ELOA (BioGRID) [PMID 24981860]; EMP3 (BioGRID) [PMID 33961781]; EP300 (BioGRID) [PMID 33742100]; ESR1 (IntAct/BioGRID) [PMID 31527615]; ESR2 (BioGRID) [PMID 29509190]; FBL (BioGRID) [PMID 22720776]; FBXW7 (BioGRID) [PMID 33658012]; FGFR3 (IntAct/BioGRID) [PMID 35384245]; FLT1 (IntAct/BioGRID) [PMID 35384245]; FLT3 (IntAct/BioGRID) [PMID 35384245]; FOXA1 (BioGRID) [PMID 27926873]; FZR1 (BioGRID) [PMID 33306668]; H1-2 (BioGRID) [PMID 22720776]; H1-4 (BioGRID) [PMID 33961781]; H2AC11 (BioGRID) [PMID 33961781]; H2AC13 (BioGRID) [PMID 33961781]; H2AC15 (BioGRID) [PMID 33961781]; H2AC16 (BioGRID) [PMID 33961781]; H2AC17 (BioGRID) [PMID 33961781]; H2AC4 (BioGRID) [PMID 27248496]; H2AC8 (BioGRID) [PMID 27248496]; H2AZ1 (BioGRID) [PMID 22720776].
PHF6 interacts with H2BC10 (IntAct/BioGRID) [PMID 25281560]; H2BC3 (BioGRID) [PMID 22720776, 27248496]; H2BC4 (IntAct/BioGRID) [PMID 25281560]; H2BC6 (IntAct/BioGRID) [PMID 25281560]; H2BC7 (IntAct/BioGRID) [PMID 25281560]; H2BC8 (IntAct/BioGRID) [PMID 25281560]; H4C1 (BioGRID) [PMID 27248496]; H4C11 (BioGRID) [PMID 27248496]; H4C12 (BioGRID) [PMID 27248496]; H4C13 (BioGRID) [PMID 27248496]; H4C14 (BioGRID) [PMID 27248496]; H4C15 (BioGRID) [PMID 27248496]; H4C16 (BioGRID) [PMID 27248496]; H4C2 (BioGRID) [PMID 27248496]; H4C3 (BioGRID) [PMID 27248496]; H4C4 (BioGRID) [PMID 27248496]; H4C5 (BioGRID) [PMID 27248496]; H4C6 (BioGRID) [PMID 27248496]; H4C8 (BioGRID) [PMID 27248496]; H4C9 (BioGRID) [PMID 27248496]; HDAC1 (BioGRID) [PMID 22720776]; HDGF (BioGRID) [PMID 21907836]; HECW2 (BioGRID) [PMID 24163370]; HNRNPA2B1 (BioGRID) [PMID 22720776]; HNRNPA3 (BioGRID) [PMID 22720776].
PHF6 interacts with HNRNPC (BioGRID) [PMID 22720776]; HNRNPH3 (BioGRID) [PMID 22720776]; HNRNPL (BioGRID) [PMID 28611215]; HNRNPU (BioGRID) [PMID 22720776]; HSPA1A (BioGRID) [PMID 32687490]; HSPA1B (BioGRID) [PMID 32687490]; HSPA7 (BioGRID) [PMID 32687490]; ITFG1 (BioGRID) [PMID 25437307]; JUN (IntAct) [PMID 25609649]; KDF1 (BioGRID) [PMID 32239614]; KDR (IntAct/BioGRID) [PMID 35384245]; KLF16 (IntAct/BioGRID) [PMID 35140242]; KLHL20 (BioGRID) [PMID 33961781]; LARP7 (BioGRID) [PMID 29845934]; LIN28A (IntAct) [PMID 34816099]; LMTK3 (IntAct/BioGRID) [PMID 35384245]; LRPAP1 (BioGRID) [PMID 24981860]; LRRK2 (IntAct) [PMID 31046837]; LTK (IntAct/BioGRID) [PMID 35384245]; LYAR (IntAct/BioGRID) [PMID 17353931, 22720776, 24981860]; MAGOH (BioGRID) [PMID 22720776]; MAP1LC3B (BioGRID) [PMID 33545068]; MAP4K2 (BioGRID) [PMID 32640226]; MECOM (BioGRID) [PMID 30462309]; MEPCE (BioGRID) [PMID 29845934].
PHF6 interacts with MRFAP1L1 (BioGRID) [PMID 33961781]; MYB (IntAct/BioGRID) [PMID 35140242]; MYC (IntAct/BioGRID) [PMID 21150319, 29467282, 35013218, 36424410]; MYCN (BioGRID) [PMID 35013218]; NAA40 (BioGRID) [PMID 33916271]; NHLRC2 (BioGRID) [PMID 30397336]; NPM1 (BioGRID) [PMID 22720776]; NR2C2 (BioGRID) [PMID 30463901]; NR3C1 (BioGRID) [PMID 31182584]; NTRK1 (BioGRID) [PMID 25921289]; NUPR1 (BioGRID) [PMID 32780723]; OGT (BioGRID) [PMID 32994395]; ORC1 (IntAct/BioGRID) [PMID 26496610]; PARP1 (BioGRID) [PMID 35013556]; PCBD1 (BioGRID) [PMID 33961781]; PCBP2 (BioGRID) [PMID 22720776]; PDHA1 (IntAct/BioGRID) [PMID 29128334]; PDXDC1 (BioGRID) [PMID 35831314]; PHB1 (BioGRID) [PMID 27025967]; PHIP (BioGRID) [PMID 29089422]; PIP (BioGRID) [PMID 22720776]; PIP4K2A (BioGRID) [PMID 24981860]; PLEKHA4 (BioGRID) [PMID 31091453]; PRKN (BioGRID) [PMID 35256949, 35509820]; PRPF8 (BioGRID) [PMID 22720776].
PHF6 interacts with RAC1 (BioGRID) [PMID 31871319]; RAF1 (BioGRID) [PMID 36244648]; RALY (BioGRID) [PMID 22720776]; RARA (BioGRID) [PMID 22720776]; RBBP4 (BioGRID) [PMID 22720776, 25601084]; RBBP7 (BioGRID) [PMID 22720776]; RC3H1 (BioGRID) [PMID 30209976]; RC3H2 (BioGRID) [PMID 30209976]; RECQL4 (BioGRID) [PMID 29229926]; RHOA (BioGRID) [PMID 31871319]; RHOBTB2 (BioGRID) [PMID 31871319]; RNF113A (BioGRID) [PMID 35819319]; RNF4 (BioGRID) [PMID 29180619]; ROS1 (IntAct/BioGRID) [PMID 35384245]; RPL10 (IntAct/BioGRID) [PMID 26496610]; RPL13 (BioGRID) [PMID 33961781]; RPL22 (BioGRID) [PMID 22720776]; RPL30 (BioGRID) [PMID 22720776]; RPL4 (BioGRID) [PMID 22720776]; RPLP0 (BioGRID) [PMID 22720776]; RPS18 (BioGRID) [PMID 22720776]; RPS21 (BioGRID) [PMID 24981860]; RPS25 (BioGRID) [PMID 22720776]; RPS6 (BioGRID) [PMID 33961781]; RPS8 (BioGRID) [PMID 33961781].
PHF6 interacts with SMURF1 (BioGRID) [PMID 34662580]; SNRNP200 (BioGRID) [PMID 22720776]; SNRNP70 (BioGRID) [PMID 29802200]; SPRTN (BioGRID) [PMID 33567341]; SRP14 (BioGRID) [PMID 22720776]; SRPK2 (IntAct/BioGRID) [PMID 26167880, 32707033]; STAU1 (BioGRID) [PMID 30948266]; STIP1 (BioGRID) [PMID 33239621]; SYDE1 (IntAct/BioGRID) [PMID 32203420]; TACO1 (BioGRID) [PMID 24981860]; TEK (IntAct/BioGRID) [PMID 35384245]; TMA16 (BioGRID) [PMID 24981860]; TP53BP1 (IntAct/BioGRID) [PMID 24981860]; TRIM31 (BioGRID) [PMID 34650049]; TRIM67 (BioGRID) [PMID 36215168]; TUBA1C (BioGRID) [PMID 22720776]; TULP3 (BioGRID) [PMID 33187986]; UBXN7 (BioGRID) [PMID 26389662]; UFL1 (BioGRID) [PMID 32807901]; WDR76 (BioGRID) [PMID 27248496]; ZBTB2 (BioGRID) [PMID 33301849]; ZC3H10 (BioGRID) [PMID 33961781]; ZNF263 (BioGRID) [PMID 32051553]; ZNF330 (BioGRID) [PMID 34079125]; ZRANB1 (BioGRID) [PMID 35944360].